Organism: Homo sapiens
Source: miEAA, NPInter precursor

microRNAs (2):
- hsa-mir-99a
- hsa-mir-4508

microRNA set: RNF187
